Organism: Homo sapiens
Source: ChIP-Atlas target genes
Method: ChIP-seq peaks within 1 kb of the transcription start site, averaged over public experiments; at most 1,000 genes are listed

Genes ranked by mean peak score (1000):
CIAO3, SLX1B, SLX1A, BOLA2B, BOLA2, ZBTB17, ING4, BOLA2-SMG1P6, CHMP4B, RPS19, SKIC2, NELFE, CFAP410, STK40, C19orf53, RPL32, MTMR9, UFD1, CDC45, MTFR2, FANCD2, ADPGK, PES1, RBSN, ZMAT2,
TEPSIN, NDUFAF8, TMEM208, FBXL9P, CWC25, LMAN2, FADD, TMEM94, BROX, AIDA, PGBD4, EMC7, INO80B, TTC16, PTRH1, MYL12B, GARS1, USE1, HIPK1, UBE3B, SF3B5, RSU1, DHX37, ULK4, ZNF384,
XAB2, ZFPL1, CDCA5, VPS4B, USP20, C9orf78, SUDS3, ZDHHC6, VTI1A, CD2BP2, CHMP1B, SDF4, B3GALT6, GPR137, NUDCD3, TMEM181, WDR83OS, WDR83, BRMS1, AP5Z1, WDR4, DARS2, CENPL, TSSK6, NDUFA13,
SCYL3, RPL27, YJU2, PCOTH, MIPEP, DDX49, COPE, SHKBP1, VPS33A, WWP2, EXOC2, MIEN1, BRCA1, POLR2J3, WFDC3, DNTTIP1, KICS2, LRRC59, RPL6, PTPN11, NOL8, CENPP, NUP214, PPP1R11, GTF2H3,
EIF2B1, GABPB2, FRG1, EDEM2, RTF2, AP4E1, EFTUD2, DNAAF19, MAP1LC3B, FBXO31, SPRTN, EXOC8, MFF, MTIF2, POLR2M, RCAN1, CYB561D1, MRPL44, PPIL2, ENDOV, TMEM186, PMM2, USP42, OXNAD1, DPH3,
WBP1L, TM9SF1, BAD, CATSPERG, ADPRHL1, HPS1, SNRPE, WDR74, INVS, ERP44, CDK11A, PGS1, GOLGA3, WIPF2, KTI12, COQ9, CIAPIN1, C6orf89, TBC1D14, SSR3, SF3A3, WDR24, KLHL18, KIF9, IMP4,
VMA22, SCNM1, LYSMD1, TANGO2, GNPAT, FSAF1, NRAS, MTCH1, SIRT2, NFKBIB, WASHC2C, ZNF747, CDK11B, DIAPH1, CYB5R4, EXOC1, RBM34, ZNF701, SMG7, MITD1, CSTF1, AURKA, SPTLC1, MED15, U2AF2,
ZFAND2A, TBL3, SLBP, GATAD2A, SUPT3H, MRM1, TRAPPC6A, BLOC1S3, RBM7, C11orf71, CLN3, PUS1, STYXL1, TSLIG1, RBBP4, VARS1, RAD51D, LYPLA2, BLOC1S5, PWP1, CCDC174, CCDC137, ZKSCAN1, FBXO46, SNRPB2,
CHCHD5, ZNF766, UMAD1, SPATA33, LTO1, DAZAP2, OPA1, ERICH1, LTN1, MKRN3, NCBP2AS2, NCBP2, ZNF787, GBA1, PCM1, ARK2N, HPS5, GTF2H1, TAF12, NDUFS2, TRNT1, DNAJA3, RSRC1, NOL10, ZC3H3,
ZKSCAN5, ATG7, VPS41, MRE11, ANKRD49, UFC1, NUDT13, ZNF180, DDX21, USP36, STAM2, IQCH, AAGAB, DHDDS, TMEM203, NDOR1, TOPORS, TZMP1, TAF11, LLPH, TRADD, FBXL8, ZDHHC24, ACTN3, TOR1A,
RABL2B, RABL2A, TOP3B, TM9SF4, UGGT1, PRMT3, PDE12, ARHGEF1, YTHDF2, METTL6, EAF1, TNPO3, LRIF1, OS9, KIF3B, WHR1, DXO, ZNF593, C1orf232, PABPC1, DYNLT2, ERMARD, MICU2, AKIRIN2, SLC35A3,
COMMD4, RPL23, EIF2B5, AURKAIP1, NMT1, DCAKD, NUDT18, SPHK2, RPL18, TIMM13, ASPSCR1, TSR3, GNPTG, ZFAND3, FAM174C, DPP3, CTDP1, CYBC1, CUL9, MTRNR2L8, MTRNR2L2, PIGBOS1, PIGB, PEX12, ARB2A,
TMEM222, CCNL2, AATF, GPATCH4, ATP6V0D1, UBE2L3, FZR1, ACTR6, TCP1, MRPL18, ZNF408, ARHGAP1, RAD50, PPIL4, CCDC61, VAC14, RPS3A, MED10, USPL1, HMGB1, FAM32A, VPS16, PCED1A, ARPC3, ZNF317,
RBM45, CHMP4A, ATG4C, SZRD1, TBP, PSMB1, RPL37, LRRC8A, KYAT1, INO80C, TTF1, FICD, ATP6V1H, CCZ1B, GTF2A1, FANCF, FDXR, EIF3D, YIPF2, TIMM29, PEX16, SYF2, MOSPD3, TRAF6, RAG1,
ZNF765-ZNF761, ZNF765, ITGB3BP, EFCAB7, ZNF845, SLC38A10, PHKG2, GHITM, WASHC5, NSMCE2, FAAP24, CEP89, MTERF1, FBXW7, GAPVD1, OPLAH, C19orf25, TTI2, STK4, POLR2J, RAB4B, COPB2, GPATCH1, RBM3, TMEM260,
GTPBP10, TAF1C, SRGAP2, RUMY1, DPP9, DEDD, MON1B, ISY1-RAB43, ISY1, SPG21, IPPK, GCC1, ZC3H10, LAMTOR5, AGL, APTX, RABGEF1, NSUN5, ZNF182, SPACA5, ZNF277, DOCK4, SLC35A2, SNAPC5, RUMY3,
MEIS1, CCDC117, BRAP, ACAD10, MLEC, ZNF333, CSNK1G1, KCTD5, ZNF48, VPS13B, MRPL27, EME1, IKBKG, G6PD, PHF8, TMBIM4, MAN2B2, EBNA1BP2, CFAP57, TMEM9B, PRORP, PPP2R3C, SBNO2, PICK1, GUF1,
RAB1A, TRMT6, MCM8, ZNF622, FBXW2, RMC1, NPRL2, CYB561D2, NARF, WDHD1, SOCS4, VMA12, POLDIP2, NAA60, HEMK1, VTA1, NMBR, ERCC1, HARS2, HARS1, DNAJB4, SECISBP2, ANAPC5, CRTC2, SLC35B3,
RGPD2, RGPD1, AP3S2, KXD1, ZZEF1, CYB5D2, C2orf42, SF3B2, DCLRE1C, ZNF140, SLC25A1, ANKS1A, ZAR1L, BRCA2, METTL18, FIRRM, ARMC5, BIN3, DDAH2, CEP55, VPS72, UBE4A, ZNF468, LDAH, ZSCAN25,
TMUB2, ZNF621, WASHC2A, MKRN1, PIGC, GOSR2, EIF3L, ANKRD54, SDHAF1, HGS, ARL16, SLC25A32, DCAF13, SH2B1, ZGPAT, ARFRP1, SSBP1, SNX19, TADA3, ARPC4-TTLL3, ARPC4, ZNF721, TAF2, PIGG, CLPTM1,
SNF8, CYREN, TPM1, MRPL40, HIRA, TOP3A, SMCR8, ATR, ZCRB1, SIRT4, PPHLN1, FASTKD4, SACM1L, COG2, DNAJC2, DPY19L4, ZNF668, ZNF646, VAMP7, SCAMP2, TTC14, AOPEP, ZNF791, ZNF490, FAM156B,
FAM156A, ZNF160, DDOST, ARPC1A, SLC25A46, ZNF165, P4HB, VPS33B, STK11IP, MCM7, AP4M1, RUNDC1, PTGES3L-AARSD1, PTGES3L, GOLGA5, GID8, DIDO1, GLYCTK, EIF1AD, BANF1, TPR, ODR4, PIP4K2C, SLC9A8, RNPS1,
C6orf47, SLC38A12, PHF5A, NAT9, ACO2, ZKSCAN3, SPTY2D1, WDR11, TMEM230, ZNF761, WDR46, PFDN6, TMEM234, TMEM101, EIF3I, HPS6, CFAP298-TCP10L, CFAP298, NMRAL1, HMOX2, SRI, MRPL24, NUBP1, RECQL, GOLT1B,
CCZ1, TRMT2A, RANBP1, PURB, GSPT1, SCAMP3, UBXN6, NOB1, CCAR2, SF3B6, FAM228B, RMND1, GTSE1, ERCC5, DCPH1, PDCL3, DBR1, WASF1, CDC40, AP1M1, ZNF425, ZNF398, MCRS1, MON2, KIF14,
ZNF611, PIGO, ERV3-1-ZNF117, ERV3-1, SLC33A1, ZNF70, COG7, METTL13, ZNF600, SRGAP2C, RUMY2, CBLL1, DNAJB6, MRPL23, LEMD2, ID2, TAF3, STX10, IER2, ASF1B, DNAJC14, TRIP4, ZNF324, TM2D3, ELP3,
CTU1, SLC39A11, MMUT, CENPQ, BCAS2, ZSCAN5A, NARS1, CARS1, RNASEH1, POLR3D, TBCK, AIMP1, VPS53, CEP164, SART1, ATG16L1, PDCD6, PIGW, MYO19, DDX23, ATP13A1, AP1S2, ZBTB45, YRDC, TMEM175,
RPS7, GAK, C1orf122, CNPY3, SNAP29, PI4KA, DNAJB12, UTP25, SLC36A1, LZTR1, NELFB, MAN2C1, RCE1, TOR1AIP1, RPS5, PPAN-P2RY11, PPAN, CD63, RNF20, RIPK1, RAB5C, MRPL53, ZNF335, SUGT1, SLC35F5,
DYNLRB2, RPS27L, DPM2, AXDND1, CDCA8, AIRIM, EFCAB14, WDR3, GDAP2, PGAP3, ERBB2, ALG8, CHMP2A, SLC35E1, SART3, ISCU, ELAC1, PPP1R21, LONP2, ABCC11, UNC45A, RBBP5, TIMM10, CCNDBP1, TRIP12,
FBXO36, CCDC97, MAPK8IP3, NOL6, SELENOH, LRRC47, TRMT44, EIF1B, ACOX3, ZNF558, ANKRD42, SLC25A38, ETFDH, C4orf46, ZNF28, AP3B1, STK35, ELMOD2, TTC13, RPS27, NOL11, ZNF460, NUDT5, CDC123, USP17L5,
USP17L30, USP17L29, USP17L28, USP17L27, USP17L26, USP17L25, USP17L24, TMEM248, RABEP2, NR1H2, DHX8, HEATR1, KLHL20, RABEPK, MRPS34, MFAP1, EME2, ZBTB24, UGP2, PEX26, APRT, FAM120B, ILF3, KATNB1, DENND6B,
DEF6, DCP1A, DUSP28, ANKMY1, TDG, PRAME, PPID, BZW1, PDCD6IP, GPS2, FBXO38, ZNF557, ZFP69, TBK1, SNAP47, JMJD4, ADPRS, UVRAG, IBA57, GOLGA1, MPDU1, LOC100996842, KLHDC4, FYRD1, STX16,
OARD1, NFYA, SRGAP2B, RPL34, JAGN1, RUMY4, C1orf74, ATP5MJ, TECPR1, PSMD14, INTS12, GSTCD, ZNF148, CHERP, NTAN1, MIA3, VPS25, YBEY, MCM3AP, GALE, COX16, BOD1L1, TPRKB, POLR2K, ZKSCAN4,
NAGLU, ZNF497, P2RX6, BBS10, SZT2, MED8, DPP8, STX6, RFWD3, CLPTM1L, SURF6, SLC5A6, GLE1, ATRAID, CLK3, ASCC2, TMEM59, COASY, ZDHHC12, TRAPPC10, ANXA4, AAK1, SPPL2A, TANGO6, ZNF169,
TXNL4B, ERLIN2, DHX40, DHX38, SLC25A14, SAP30BP, RECQL5, SYNJ1, SLC35E2A, TVP23B, CRKL, ZNF83, TMEM179B, PRR14, MED4, EMC4, PIK3C3, MTRNR2L9, FCF1, AREL1, ADIPOR2, RNPC3, ATG5, TFB2M, CNST,
ADARB1, SRD5A1, SLC35B4, PSMC5, FTSJ3, STXBP2, CCNI, LSM5, KRIT1, AVL9, ANKIB1, ZNF26, SLC39A9, NBR1, ERH, TRNAU1AP, GRPEL2, NCAM2, SEC31A, CEP152, CCNT1, POLR2C, NSUN3, DHFR2, RBM19,
CDIN1, CLTC, ATP2B4, TOMM6, GMPPA, COMMD6, COG3, TBC1D22A, SAGE1, NFKB1, CT45A10, NOP16, HIGD2A, RHOT2, LAS1L, MVB12A, KDM5C, ANKRD17, OTULIN, GTF3C4, DDX31, POLA1, C10orf143, SLC35F6, PTBP1,
EEA1, SLC9B1, PSME3, SASS6, NOC4L, DDX51, OTUB1, RPL11, NOL12, AHI1, ZNF487, PRPF6, CRCP, TRAF7, TMEM120A, B3GALT4, WDR89, RPS6, MAD2L1BP, GTF2H2C_2, GTF2H2, RNF121, LOC100133315, OSTM1, TRPC4AP,
SRRT, ZNF629, CHFR, MAK16, ODF2, NADSYN1, EXOSC6, ZNHIT1, ZNF816-ZNF321P, ZNF816, PLOD3, CLP1, SETD4, GAGE2C, GAGE2B, GAGE2A, RPS26, PHRF1, FBXW9, RPL17-C18orf32, RPL17, NUF2, KCTD18, DHX33, UFM1,
ZSCAN12, ZGRF1, LARP7, GTF3C2, SMG5, NUDT1, MRM2, VPS37C, PDAP1, FBXO8, CEP44, BUD31, PRR14L, YJU2B, UTP3, FNTA, PEX7, KAT5, FBXO7, FAM222A, RNMT, MIMS1, CAPZB, SAMD4B, RAB11FIP2,
PSMF1, ARHGEF18, ALG14, ZFC3H1, THAP2, NAT1, TOPBP1, TF, DYNC2I2, BAG6, GDPGP1, CIB1, CACYBP, HEXIM1, TRUB2, MTX2, COQ4, BMS1, COPG1, BLOC1S1, PRKDC, MCM4, JOSD2, CDK9, MRPS23

Factor: ELF2 (E74 like ETS transcription factor 2)
